PMC10243386-IANN A 2218104 SM2769.doc-0-JAK1 JAK1
Homo sapiens, Enrichr library Rummagene kinases

Study: PMC10243386
Set type: gene sets mined from supplementary tables of open-access papers
Resource: https://rummagene.com/

Genes (36):
- JAK2 (Janus kinase 2)
- MAP3K1 (mitogen-activated protein kinase kinase kinase 1)
- LATS1 (large tumor suppressor kinase 1)
- KMT2C (lysine methyltransferase 2C)
- MAX (MYC associated transcriptional regulator X)
- LYN (LYN proto-oncogene, Src family tyrosine kinase)
- MAP3K3 (mitogen-activated protein kinase kinase kinase 3)
- KRAS (KRas proto-oncogene, GTPase)
- KDM6A (lysine demethylase 6A)
- KDR (kinase insert domain receptor)
- JAK3 (Janus kinase 3)
- MALT1 (MALT1 paracaspase)
- MAP2K4 (mitogen-activated protein kinase kinase 4)
- KEL (Kell metallo-endopeptidase (Kell blood group))
- KDM5A (lysine demethylase 5A)
- MAP2K2 (mitogen-activated protein kinase kinase 2)
- KEAP1 (kelch like ECH associated protein 1)
- MDM2 (MDM2 proto-oncogene)
- LZTR1 (leucine zipper like post translational regulator 1)
- MAP3K13 (mitogen-activated protein kinase kinase kinase 13)
- MAP2K1 (mitogen-activated protein kinase kinase 1)
- LMO1 (LIM domain only 1)
- LRP1B (LDL receptor related protein 1B)
- KLHL6 (kelch like family member 6)
- KMT2D (lysine methyltransferase 2D)
- MED12 (mediator complex subunit 12)
- MAP3K14 (mitogen-activated protein kinase kinase kinase 14)
- KDM5C (lysine demethylase 5C)
- KIT (KIT proto-oncogene, receptor tyrosine kinase)
- KLF4 (KLF transcription factor 4)
- KMT2A (lysine methyltransferase 2A)
- MCL1 (MCL1 apoptosis regulator, BCL2 family member)
- MDM4 (MDM4 regulator of p53)
- LATS2 (large tumor suppressor kinase 2)
- JUN (Jun proto-oncogene, AP-1 transcription factor subunit)
- MAPK1 (mitogen-activated protein kinase 1)
